# dysostosis

Organism: Homo sapiens
Source: Alliance of Genome Resources disease annotations
Evidence codes: IAGP association of genotype and phenotype; IEA electronic annotation

A bone development disease that results in defective ossification of bone.

Associated genes (6):
- DLL3 (delta like canonical Notch ligand 3): implicated, IAGP PMID:10742114
- EFNB1 (ephrin B1): implicated, IAGP PMID:15124102
- RSPO2 (R-spondin 2): implicated, IAGP
- BMPER (BMP binding endothelial regulator): implicated, IAGP
- KIF3A (kinesin family member 3A): implicated via orthology, IEA based on Kif3a (Mmu)
- TBX15 (T-box transcription factor 15): implicated, IAGP

Further genes annotated to more specific terms (167):
IL11RA, POLR1B, SCNM1, WDPCP, NDE1, ROR2, NELL1, CREBBP, SMAD3, SKI, IFT43, MYH2, SOST, EVC2, CKAP2L, EP300, MYH8, NDEL1, IRF6, POLR1D, FGFR3, RIPPLY2, FGFR2, P4HB, BLK,
CCNQ, IFT57, LRP4, POLR1A, BMP2, TGFBR2, TSR2, RNU12, SF3B2, CYP26B1, DHRS3, RAB34, TMEM231, GDF5, FYN, TBX6, GLI3, FGF10, GDF6, CILK1, PORCN, BHLHA9, IHH, RIPK4, SHH,
NEK1, CDK7, ADAMTSL4, HOXD13, FRAS1, FRK, MSX2, ORMDL1, NECTIN1, HOXA11, PIGB, CHSY1, MESP2, CPLANE1, PTHLH, RAB23, CACNA1D, DHODH, LFNG, HCK, TBX4, NOLC1, SMAD2, BBS9, SEC24D,
NBAS, TCTN3, MYH7B, IFT122, MYH6, TWIST2, WDR35, GRIP1, RUNX2, ORMDL3, CHUK, TBC1D32, POLR1C, CACNA1S, PRKAR1A, LCK, NEIL1, CACNA1F, FREM1, LYN, BMPR1B, AXIN2, MYO18B, EDNRA, POR,
TGFB2, GDF3, MYH7, HDAC6, SPECC1L, FGF9, DDX59, CD96, EFTUD2, MYH15, SLC26A2, NEDD4L, KIAA0753, YES1, PDE4D, GNAS, RPS28, TMEM107, MEGF8, FGFR1, SMAD6, MYH4, OFD1, TWIST1, ALX3,
FGF16, ALX4, HES7, ERF, FGR, FLNB, IFT140, MYH3, ZIC1, FLNA, RECQL4, ORMDL2, INTU, FREM3, FOXI3, WDR19, CACNA1C, PPP3CA, SF3B4, FREM2, TCF12, ZRSR2, TCOF1, PDE3A, DMRT2,
ZIC3, SRC, MASP1, RPS23, MYH1, C2CD3, NOG, CHRNG, GJA1, TGFB3, SMO, MEOX1, TGFBR1, ZSWIM6, LMBR1, MYH13, EVC

Identifier: DOID:1934
Synonyms: dysostoses
Parent terms: is a bone development disease
Child terms with annotated genes: spondylocostal dysostosis (7); brachydactyly (14); acrofrontofacionasal dysostosis (2); acrofacial dysostosis (4); contractures, pterygia, and spondylocarpotarsal fusion syndrome (2); frontonasal dysplasia 1 (1); Cenani-Lenz syndactyly syndrome (1); Laurin-Sandrow syndrome (1); Klippel-Feil syndrome (4); synostosis (120); acrodysostosis (2); Rubinstein-Taybi syndrome (4); focal dermal hypoplasia (1); orofaciodigital syndrome (15)
